Transcription factor: PRDM4 (PR/SET domain 4)
Species: Homo sapiens
Database: TransmiR v3, ChIP-seq

Level 1: binding at a predicted promoter (32):
- hsa-mir-1273c
- hsa-mir-10522
- hsa-mir-8082
- hsa-mir-10a
- hsa-mir-4726
- hsa-mir-3185
- hsa-mir-671
- hsa-mir-769
- hsa-mir-153-1
- hsa-mir-5693
- hsa-mir-612
- hsa-mir-640
- hsa-mir-8089
- hsa-mir-642a
- hsa-mir-466
- hsa-mir-7-3
- hsa-mir-4734
- hsa-mir-548au
- hsa-mir-1243
- hsa-mir-1538
- hsa-mir-1255b-2
- hsa-mir-12136
- hsa-mir-194-2
- hsa-mir-10400
- hsa-mir-615
- hsa-mir-192
- hsa-mir-4638
- hsa-mir-942
- hsa-mir-5706
- hsa-mir-4793
- hsa-mir-4681
- hsa-mir-548al

Level 2: binding at a promoter supported by high-throughput data (7):
- hsa-mir-21
- hsa-mir-26a-2
- hsa-mir-26b
- hsa-mir-4485
- hsa-mir-6785
- hsa-mir-6827
- hsa-mir-6866
